Ch-ch oxidoreductases, quinone as acceptor (OXRCHCHQ)
Drosophila melanogaster, FlyBase gene groups

Identifier: FBgg0002077
Parent terms: subgroup of Ch-ch group oxidoreductases (OXRCHCH)
Child terms with annotated genes: Mitochondrial complex ii (succinate dehydrogenase) subunits (MCII-SDH) (7); Dihydroorotate dehydrogenases (DHODH) (1)

Mitochondrial complex ii (succinate dehydrogenase) subunits (MCII-SDH) (7):
SdhBL SdhAL SdhD SdhB SdhCL SdhC SdhA

Dihydroorotate dehydrogenases (DHODH) (1):
Dhod
